SH3GL1P1 (Homo sapiens): relations recorded in curated interaction databases

SH3GL1P1 interacts with VIRMA (BioGRID) [PMID 29507755].